ZNF28 (Homo sapiens): relations recorded in curated interaction databases

ZNF28 interacts with ARHGAP24 (BioGRID) [PMID 36168627]; DDX39A (BioGRID) [PMID 32393512]; ESR2 (BioGRID) [PMID 29509190]; MAPK6 (IntAct/BioGRID) [PMID 28514442, 33961781]; PURG (BioGRID) [PMID 33961781]; RNF4 (BioGRID) [PMID 29180619]; TRIM28 (IntAct/BioGRID) [PMID 28514442, 33961781]; VIRMA (BioGRID) [PMID 29507755].